Anomalous Pulmonary Artery
Homo sapiens, Harmonizome dataset DisGeNET Gene-Disease Associations

Link: https://www.disgenet.org/browser/0/1/0/C0009681
Set type: disease
Association: gene-disease associations curated from genetic association studies
Measurement: genetic association by data aggregation from genome-wide association and other genetic association studies

Genes (14):
ENG, LMNA, EDNRB, KITLG, ITPR1, MITF, AGGF1, B3GLCT, SNAI2, RAF1, PAX6, PTPN11, SOX10, BRAF
